# protein heterooligomerization

Organism: Mus musculus
Source: Gene Ontology annotations
Aspect: biological process
Evidence codes: IDA direct assay; IEA electronic annotation; IMP mutant phenotype; IPI physical interaction; ISO sequence orthology; ISS sequence or structural similarity

The process of creating protein oligomers, compounds composed of a small number, usually between three and ten, of component monomers that are not all identical. Oligomers may be formed by the polymerization of a number of monomers or the depolymerization of a large protein polymer.

Genes annotated directly (18):
- Cd2ap (CD2-associated protein): acts upstream of or within, IDA PMID:17606992
- Calhm1 (calcium homeostasis modulator 1): involved in, IDA PMID:29681531
- Sgta (small glutamine-rich tetratricopeptide repeat (TPR)-containing, alpha): involved in, ISO; IEA
- Ugt1a1 (UDP glucuronosyltransferase 1 family, polypeptide A1): acts upstream of or within, IDA (has input Ugt2b1) PMID:32093886
- Kcnc2 (potassium voltage gated channel, Shaw-related subfamily, member 2): involved in, ISS; ISO
- Arhgap27 (Rho GTPase activating protein 27): acts upstream of or within, IDA PMID:17606992
- Calhm3 (calcium homeostasis modulator 3): involved in, IDA PMID:29681531
- Syt1 (synaptotagmin I): involved in, ISO; IEA
- Prph2 (peripherin 2): acts upstream of or within, IPI with Rom1 PMID:20055437 | involved in, IEA
- Mat2a (methionine adenosyltransferase 2A): involved in, ISS; IEA; ISO
- Zfp777 (zinc finger protein 777): involved in, ISO
- Ugt2b1 (UDP glucuronosyltransferase 2 family, polypeptide B1): acts upstream of or within, IDA (has input Ugt1a1) PMID:32093886
- Zfp746 (zinc finger protein 746): involved in, ISS; ISO
- Mcur1 (mitochondrial calcium uniporter regulator 1): acts upstream of or within, IDA PMID:27184846; IMP PMID:27184846
- Rom1 (rod outer segment membrane protein 1): acts upstream of or within, IPI with Prph2 PMID:20055437 | involved in, IEA
- Tmem120b (transmembrane protein 120B): involved in, IDA PMID:26024229
- Tmem120a (transmembrane protein 120A): involved in, IDA PMID:26024229; IEA; ISO
- Sgtb (small glutamine-rich tetratricopeptide repeat (TPR)-containing, beta): involved in, ISO; IEA

Further genes annotated to more specific terms (18):
Cbr4, Col1a2, Cpsf6, Cpsf7, Farsa, Farsb, Gria3, Grin1, Grin2b, Hsd17b8, Krt1, Krt10, Nudt21, Pkd1, Pkd2, Rrm1, Rrm2, Ski

Identifier: GO:0051291
Synonyms: protein heterooligomer assembly; protein heterooligomer biosynthesis; protein heterooligomer biosynthetic process; protein heterooligomer formation
Parent terms: is a protein complex oligomerization
Child terms with annotated genes: protein heterotetramerization (16); protein heterotrimerization (2)
